Gene set: Fetal iodine syndrome
Species: Homo sapiens
Database: Enrichr library Rare Diseases AutoRIF ARCHS4 Predictions
Set type: genes associated with a disease
Resource: https://amp.pharm.mssm.edu/geneshot/

Genes (200):
A1BG, A1CF, AADAC, ABCB11, ABCG5, ABCG8, ACOT12, ACOX2, ACSM2A, ACSM2B, ACSM5, ADH1A, ADH1C, ADH4, ADH6, AFM, AGXT, AGXT2, AKR1C4, AKR7A3, ALB, ALDH4A1, ALDOB, AMDHD1, ANG,
ANGPTL3, AOX1, APCS, APOA4, APOA5, APOC3, APOF, APOH, ARG1, ASGR2, ASPG, BAAT, BHMT, BHMT2, C1R, C1S, C3P1, C4A, C4B, C4BPA, C6, C8A, C8B, C8G, C9,
CDHR2, CES2, CFB, CFH, CFHR1, CFHR2, CFHR3, CFHR4, CFHR5, CNOT12, COL9A3, CPB2, CREB3L3, CTD-2182N23.1, CYP2A6, CYP2B6, CYP2C18, CYP2C19, CYP2C8, CYP2C9, CYP2D6, CYP2E1, CYP2J2, CYP3A4, CYP4A11,
CYP4A22, CYP4F2, CYP8B1, DMGDH, DPYS, EHHADH, ENPEP, F11, F12, F13B, F2, F7, F9, FCN2, FCN3, FGA, FGB, FGG, FGL1, FMO3, FMO5, FOXE1, FTCD, G6PC1, GBA3,
GC, GCKR, GJB1, GLYAT, GLYATL1, GLYCTK, GNMT, GPT, GYS2, HAO1, HAO2, HGD, HGFAC, HPD, HPN, HPR, HPX, HRG, HSD17B6, INHBC, INPP5J, ITIH1, ITIH4, IYD, KHK,
KNG1, LOX, LPA, LRG1, MAT1A, MBL2, MEP1B, MOGAT2, MST1, MTARC2, MTND4P20, MTTP, NAT2, NR1H4, NR1I2, OGDHL, OIT3, ORM1, ORM2, OTC, P2RX2, PAH, PAX8, PBLD, PCK1,
PCK2, PGLYRP2, PLG, PLGLB2, PON1, POR, PRAP1, PROC, PRODH2, RBP4, RP11-35N6.6, RP11-400G3.5, RP4-608O15.3, RP5-966M1.6, RPS12P2, SAA2-SAA4, SAA4, SEC16B, SERPINC1, SERPINE2, SLC17A1, SLC17A3, SLC1A1, SLC22A1, SLC22A7,
SLC25A47, SLC26A4, SLC26A7, SLC28A1, SLC2A2, SLC39A14, SLCO1B1, SLCO1B3, TAT, TDO2, TM4SF5, TMPRSS6, TMT1A, TPO, TSHR, UGT1A1, UGT1A3, UGT1A4, UGT2B4, UGT2B7, UROC1, VASN, VCX3A, VIPR1, VTN
